# peptide antigen binding

Organism: Danio rerio
Source: Gene Ontology annotations
Aspect: molecular function
Evidence codes: IBA biological aspect of ancestor

Binding to an antigen peptide.

Genes annotated directly: enables, IBA (10):
b2m b2ml mhc2d4b mhc2d8.35a1 mhc2d8.35b2 mhc2d8.46a mhc2dbb mhc2dga mhc2dhb zmp:0000001006

Identifier: GO:0042605
Parent terms: is a antigen binding; is a peptide binding
